Organism: Homo sapiens
Source: ChEA3 tissue library, upper GI
Content: genes co-expressed with the factor in samples of this tissue

Co-expressed genes (300):
RP11-382A20.3 LRRN3 ANK2 ADGRL3 NREP ASCL1 PHOX2B SCG3 RPL9P18 EID1 CCDC88A TIA1 LSAMP APPBP2 TMEM178A ZEB2 CDH19 AGO3 SCN9A COG5 DLX1 DOCK10 DPYSL2 FAIM2 MARCKS
NRXN1 DCX NELL2 AP1S2 MTRNR2L12 PTCH1 RBMS3 ZNF704 BUB3 RPS3AP42 KCNQ2 DPYSL4 H3-3A CLASP2 TMEM132C CNGB1 BEX3 PAK3 MYCN VASH2 TTC3 PRPH FMO6P MCRIP1 FIBP
RP11-261B23.2 PEG10 CCDC184 OR7E104P MAGED1 MMP16 BEX2 ATOX1 COL20A1 ZNF827 TLL2 RP11-329N22.2 ZNF711 METTL23 ARMC12 ABI2 EDNRB HIF3A OAF CHRNA1 ING4 MATR3 ELAVL4 NPAP1P2 NECTIN3
PCDHGC3 SOBP VCAN DNM1P34 CCDC14 AKAP12 MAB21L1 CTD-2213F21.1 ST13P21 CHRNA3 JARID2 KIDINS220 RLBP1 BEX1 PAPOLB IFT81 USP49 CTTNBP2 PDE4B ZFYVE16 SULT4A1 CD200 ST3GAL6 GRIA4 CCND2
ARHGEF7 DPY19L3 PEG3 ZNF536 HMGB1P21 ZNF836 ZCCHC10 PABPC1P7 ZC3H13 CHRNA7 PTN ZNF528 NCAM1 PABPC1P8 ADD3 JAKMIP2 DDX46 DNAJC19P1 PLP1 RP11-820I16.2 AC073069.2 RBP1 RTP4 ANAPC11 CHORDC2P
SOX10 HNRNPDL PXDN CNIH3 MAP1B CCDC82 CADM1 THUMPD1 EGFLAM VPS28 DYNC1I2 JMJD1C RP11-1281K21.1 ARHGAP28 PPP2R3C NOL4L PTPN7 ARID2 RP11-241F15.7 NFIA RP11-124L9.2 PKIA PCDH12 HAND2 GAP43
RP11-638L3.4 STMN1 TNR CRMP1 ZNF195 FBN1 CIRBP ST8SIA3 ARID1B GLUD1P3 ASL PTMA ADCYAP1 NSG1 KNOP1P4 SEPTIN7 GNG2 NFIB ATRX DLG2 PPP1R2P4 SESN3 TMEM169 CAMK4 QDPR
TRPC4 NLRP1 TCAF1 FGF13 BAZ2B TBX3 TUBB2B TRDMT1 ZNF519 SUMO2 N4BP2 RAD9B SOX11 RP11-429P3.2 MTRNR2L11 PTPDC1 RANBP17 MDK PRND SEMA6A BRD8 FAT4 MAPRE2 SCG5 NDUFB2
OLFM1 RP11-1016B18.1 TBCC SRSF10P1 SGIP1 SATB1 ZPR1P1 NDUFC2 DNAJC15 GABBR1 ZNF697 ELAVL3 SEMA5A FNBP1L NAP1L3 KCNH8 COL3A1 PPIG VAMP2 SLC2A11 TCF23 RP11-228M15.1 NES TMEM59L BNC2
TMX4 RP11-722G7.1 GFI1B C14orf132 CNTNAP2 SRP19 VIM INA BICD1 HRK SREK1 MAGED2 CHD9 NSD3 APLN RPL24 TLCD5 RAMP2 ZMAT1 DCTN6 CALM2 LY6H PHACTR2 PCDHGA1 TMSB15A
KIF1A TBX21 MYCT1 BEX4 UCHL1 CHD7 RAMP1 GPX4 BLVRA SLC7A14 ZNF738 PBX1 SHC4 HEY2 RPS2P4 INTU C9 SLIRP-OT1 LRRTM4 GNAO1 KLRC1 RPL36 PYGO1 CRIP2 PPM1D
LUC7L3 RABAC1 RTTN RPL18 MAPK8IP2 IGLON5 ASGR1 RPL11 NNAT FXYD6 FBN3 MEGF10 CREB5 FREM2 RPGRIP1L TAPT1 PON3 VSTM2A MXRA5 PIP4P2 HINT1 ST8SIA2 RNF150 MRPL2 CDH5

Transcription factor: TCF4 (transcription factor 4)
